# MP:0002152 abnormal brain morphology

Organism: Mus musculus
Source: Enrichr library MGI Mammalian Phenotype 2017
Set type: genes associated with a phenotype

Genes (152):
Lrp2, Npm1, Clcn3, Prnp, Gata3, Mmut, Atrn, Cadps2, Lifr, Htt, Entpd1, Dab1, Ppard, Chrna6, Cln3, Efna2, Stmn1, Sulf2, Galc, Frem1, Slc20a2, Cnot9, Fgfr2, Gnb1, Chrna7,
Scube1, App, Nat8l, Foxb1, Klf7, Akt1, Map3k12, Islr2, Gm2a, Usp14, Gba1, Msx1, Atp6ap1, Meis1, Slc25a12, Mycn, Clcn2, Lrrcc1, Col4a1, Rora, Erbb3, Pax2, Spta1, Fgfr1, Apaf1,
Igf1, Foxg1, Sptb, Chrna4, Sox2, Lef1, Fmr1, Plp1, Ppt1, Cacna1c, Aspa, Kif20b, Cacna1a, Tpp1, Hdc, Fgfrl1, Vcp, Glb1, Mycbp2, Cd247, Suz12, Dcc, Fig4, Fubp1, Col4a2,
Med1, Gal3st1, Celsr3, Hsf1, Hprt1, Cadm1, Sec23a, Vac14, Atp7b, Epha7, Syn2, Casp9, Psen1, Limk1, Gjc2, Pcdh10, Itga6, En1, Dlg3, Sod2, Kcna1, Ednrb, Patz1, Nos1, Ywhae,
Atr, Rb1, Slc6a4, Dync2h1, TP53BP2, Otc, Ttc21b, Marcksl1, Dscam, Tk2, Pak4, Atg5, Vldlr, Itgb1, Lias, Oxtr, Diaph2, Notch3, Casp3, Chrnb2, Rgn, Egfl8, Apoe, E2f5, Slc12a6,
Pkhd1, L2hgdh, Mks1, Edaradd, Pla2g6, Mid1, Scn8a, Hspg2, Nfix, Cln5, Gbe1, Hexa, Vangl2, Grip1, Plxnb2, Snap25, Nampt, Pikfyve, Letm1, Ids, Fkbp8, Col18a1, L1cam, Ppt2, Rela,
Tulp3, Grn
